Organism: Sus scrofa
Source: Gene Ontology annotations
Aspect: molecular function
Evidence codes: IEA electronic annotation

Genes annotated directly (1):
- CD4 (CD4 molecule): enables, IEA

GO term: interleukin-16 binding
Binding to interleukin-16.
Identifier: GO:0042011
Synonyms: IL-16 binding
Parent terms: is a cytokine binding
